2700081O15Rik
Mus musculus, miEAA, miRTarBase mature

microRNAs (4):
- mmu-let-7b-5p
- mmu-miR-297a-5p
- mmu-miR-324-3p
- mmu-miR-340-5p
